FOXD1 (forkhead box D1)
Homo sapiens, ChEA3 tissue library, retina

Content: genes co-expressed with the factor in samples of this tissue

Co-expressed genes (300):
TMEM171, CSF1, PCDHGA11, C11orf68, FAH, CMTM7, DOK1, TNFRSF1A, EMP3, IFNWP19, FLOT1, ARHGAP18, PML, NMI, VEPH1, GNAI2, RIN1, VAMP5, RP1-199J3.5, RARG, ANXA2, PYROXD2, IFNA1, ARPC4, VEGFC,
GGN, IKBKE, GLIS1, NACC1, MARVELD1, CBLN3, TOR4A, S100A16, PRR16, INHBA, UCN2, PRSS23, LMNA, CD151, ALG1L6P, SFRP1, LPCAT2, RGS4, TAX1BP3, RGS3, TMEM256-PLSCR3, RHBDF1, CALHM2, UBA7, SIX1,
FAM89B, VIM, ANTXR2, CCDC71L, ANO10, TAGLN2, AC007969.5, FHL3, PARVA, GJD3, STC2, ABC13-48559800H2.1, IFNE, FOXC2, B3GNT9, AP2S1, SH3RF1, CHST14, RAB43, RUNX2, PMS2P10, KCNIP3, DCBLD1, DRAP1, TRAM2,
PPP1R14B, SZRD1, RP11-989E6.13, CFL1, QSOX1, SPOCK1, FOSL1, AP003419.11, MMP2, RPS6KA2, SORBS3, LZTS2, AHRR, NIBAN2, LRRC8E, AXL, PDLIM7, MSRB3, MAMSTR, NKX3-2, CCDC85B, BAG3, CDC42EP3, MVP, MPG,
STING1, ITGA7, CITED2, NAT1, AC234582.2, VCL, TGFB1I1, FHOD1, RAB34, CREB3L2, MYOF, STK17A, RWDD2B, AVEN, PSMB10, FAM20C, HTATSF1P2, CD58, MMP14, TRIM8, LGALS1, FTH1P15, EHD2, GLIPR1, GPX8,
MTX1LP, TRIOBP, ADAMTSL1, ETHE1, TSPAN4, ZBTB42, SH3BP4, SH3BGRL3, C5orf15, ARPC3, CTXN1, AC006014.7, MLPH, CCDC102A, SLC10A3, RP11-550F7.1, ERLIN1, TSTD3P, S100A3, MBOAT7, MSN, NAGS, KCNK2, KCNJ5-AS1, STAT6,
RPSAP5, ZYX, ANXA1, CHPF2, RAVER1, CBR3, POGLUT3, CFAP45, MINPP1, HSPB1P1, DAB2, CKLF-CMTM1, HSF2BP, NKX2-5, HEXIM1, RRBP1, RP11-295K3.1, TOMM34, ARTN, SLC35B2, C1orf53, PLIN3, POLR2L, NHERF2, LIMK1,
FCRLB, WBP1LP2, MXRA8, SYDE1, CAV1, IGFBP6, TICAM2, HPS6, ELK3, MT1E, ILK, PARP3, CCDC190, TUBGCP2, PLS3, RP11-686D22.3, TLN1, PTGER4, C1QTNF12, C12orf75, PLPP4, RP11-761N21.2, TNS3, KLHL5, TNS2,
GNG10, NRP1, GALNT2, SYNC, FHL2, PCED1B, FADD, PSMD4P1, CREB3L1, TLR4, PNPLA2, CHST3, ZDHHC16, WWC3, PCNPP3, BRI3, PPARD, AK5, ARHGDIA, DNAJC25-GNG10, ITGB5, CARD19, NR2F2, DYSF, SNRPEP4,
BAX, PSMB8, FAM86DP, TMEM250, MGAT4B, TWIST1, ZCCHC24, TP53I3, SLC29A1, MGST1, NMU, MSMP, RP1-95L4.4, CNN2, ITGB1, RP11-261C10.7, DAMA-236L13.20, SPATC1L, FAM114A1, DENND10P1, CDK2AP1, CKAP4, CAPN2, NTN4, WASHC2FP,
SUSD5, GPR176, SH3GL1, RPS6KA4, AL022067.1, CSPG4P13, GSTO1, ZNF579, NMT2, TM4SF1, NRGN, RP11-350J20.9, HDAC7, G6PD, YBX1P2, FZD2, CLCF1, SYPL1, HPS1, PPIAP29, TTYH3, DCTD, CMKLR2, EIF5AP2, PHLDA2,
FAM167A, SYNJ2, ZNF628, ANXA11, SLC75A1, ZNF837, ARPC1A, PDGFC, ZNF511, ZNF575, ALCAM, GALNT10, LMF2, SLX1B, UBTD1, RPS26P6, YY2, ICAM3, VPS26A, CSPG4, REXO2, SKI, PARP4P2, CAVIN1, GBP3
